GO term: fatty acid biosynthetic process
Species: Sus scrofa
Database: Gene Ontology annotations
Description: The chemical reactions and pathways resulting in the formation of a fatty acid, any of the aliphatic monocarboxylic acids that can be liberated by hydrolysis from naturally occurring fats and oils. Fatty acids are predominantly straight-chain acids of 4 to 24 carbon atoms, which may be saturated or unsaturated; branched fatty acids and hydroxy fatty acids also occur, and very long chain acids of over 30 carbons are found in waxes.
Identifier: GO:0006633
Synonyms: fatty acid anabolism; fatty acid biosynthesis; fatty acid formation; fatty acid synthesis
Parent terms: is a fatty acid metabolic process; is a lipid biosynthetic process; is a monocarboxylic acid biosynthetic process
Child terms with annotated genes: unsaturated fatty acid biosynthetic process (27); lipoate biosynthetic process (1); fatty acid elongation (12); long-chain fatty acid biosynthetic process (11); very long-chain fatty acid biosynthetic process (13); short-chain fatty acid biosynthetic process (1); medium-chain fatty acid biosynthetic process (4)
Aspect: biological process
Evidence codes: IBA biological aspect of ancestor; IDA direct assay; IEA electronic annotation; ISS sequence or structural similarity

Genes annotated directly (2):
- HSD17B8 (hydroxysteroid 17-beta dehydrogenase 8): involved in, IBA; IEA; ISS
- PLA2G1B (phospholipase A2 group IB): involved in, IDA PMID:1918029; IEA

Genes annotated directly: involved in, IEA (20):
- ABCD1 (ATP binding cassette subfamily D member 1)
- ABCD2 (ATP binding cassette subfamily D member 2)
- ABCD3 (ATP binding cassette subfamily D member 3)
- ACOT8 (acyl-CoA thioesterase 8)
- ACSL4 (acyl-CoA synthetase long chain family member 4)
- EHHADH (enoyl-CoA hydratase and 3-hydroxyacyl CoA dehydrogenase)
- ELOVL1 (ELOVL fatty acid elongase 1)
- ELOVL4 (ELOVL fatty acid elongase 4)
- ELOVL6 (ELOVL fatty acid elongase 6)
- ELOVL7 (ELOVL fatty acid elongase 7)
- FADS1 (fatty acid desaturase 1)
- FADS2 (fatty acid desaturase 2)
- HACD1 (3-hydroxyacyl-CoA dehydratase 1)
- HACD2 (3-hydroxyacyl-CoA dehydratase 2)
- HACD3 (3-hydroxyacyl-CoA dehydratase 3)
- HACD4 (3-hydroxyacyl-CoA dehydratase 4)
- HSD17B4 (hydroxysteroid 17-beta dehydrogenase 4)
- MCAT (malonyl-CoA-acyl carrier protein transacylase)
- NDUFAB1 (NADH:ubiquinone oxidoreductase subunit AB1)
- OXSM (3-oxoacyl-ACP synthase, mitochondrial)

Genes annotated directly: involved in, IBA; IEA (4):
- ACLY (ATP citrate lyase)
- ACSF3 (acyl-CoA synthetase family member 3)
- LIPC (lipase C, hepatic type)
- LPL (lipoprotein lipase)

Genes annotated directly: involved in, IEA; IBA (4):
ACACA, ACACB, FASN, MLYCD

Genes annotated directly: involved in, IBA (11):
ACSM3, ACSM4, ACSM5, CBR4, HTD2, LIPG, LOC100510957, PNLIP, PNLIPRP1, PNLIPRP2, PNLIPRP3

Further genes annotated to more specific terms (35):
BDKRB1, ABHD2, CD74, ACSBG2, ABHD3, ALOX15B, ALOX12B, PTGDS, TECRL, PTGIS, ELOVL5, TBXAS1, SCD, FADS3, MIF, PTGES3, LOC100739163, LIAS, LTC4S, DECR2, ALOX15, ALOXE3, PTGS1, PTGS2, ELOVL2,
CTHRC1, ALOX12, PRXL2B, TECR, PTGES2, ELOVL3, ABHD1, ACSBG1, PNPLA8, ALOX5
